# mitochondrial RNA catabolic process (GO:0000957)

Organism: Drosophila melanogaster
Source: FlyEnrichr library GO Biological Process GeneRIF Predicted zscore
Set type: genes predicted for the term from their co-expression with genes already linked to it

Genes (16):
- Bub3 (Bub3)
- IntS14 (Integrator 14)
- eIF3e (eukaryotic translation initiation factor 3 subunit e)
- Prp19 (Pre-RNA processing factor 19)
- Rae1 (Rae1)
- thoc5 (thoc5)
- Dis3 (Dis3)
- mora (morgana)
- ball (ballchen)
- tsr (twinstar)
- Su(var)205 (Suppressor of variegation 205)
- brn (brainiac)
- HDAC3 (Histone deacetylase 3)
- Gcn5 (Gcn5 acetyltransferase)
- Arp3 (Actin-related protein 3)
- U2af50 (U2 small nuclear riboprotein auxiliary factor 50)
